Organism: Gallus gallus
Source: Gene Ontology annotations
Aspect: molecular function
Evidence codes: IBA biological aspect of ancestor; IEA electronic annotation

Genes annotated directly (6):
- ASTE1 (asteroid homolog 1): enables, IEA
- DCLRE1C (DNA cross-link repair 1C): enables, IEA
- ERCC5: enables, IBA
- MRE11 (MRE11 homolog, double strand break repair nuclease): enables, IBA; IEA
- RAD50 (RAD50 double strand break repair protein): contributes to, IEA
- RBBP8: enables, IEA

Further genes annotated to more specific terms (1):
ERCC4

GO term: single-stranded DNA endonuclease activity
Catalysis of the hydrolysis of ester linkages within a single-stranded deoxyribonucleic acid molecule by creating internal breaks.
Identifier: GO:0000014
Synonyms: single-stranded DNA endodeoxyribonuclease activity
Parent terms: is a DNA endonuclease activity; is a hydrolase activity, acting on ester bonds
Child terms with annotated genes: 3' overhang single-stranded DNA endonuclease activity (2)
